Organism: Rattus norvegicus
Source: miEAA, TransmiR Transcription factors precursor

microRNAs (2):
- rno-mir-212
- rno-mir-132

microRNA set: Nkx2-2
